GO term: chemokine (C-C motif) ligand 5 binding
Species: Mus musculus
Database: Gene Ontology annotations
Description: Binding to chemokine (C-C motif) ligand 5.
Identifier: GO:0071791
Synonyms: CCL5 binding; RANTES binding; Regulated upon Activation, Normal T-cell Expressed, and Secreted binding
Parent terms: is a C-C chemokine binding
Aspect: molecular function
Evidence codes: IBA biological aspect of ancestor; IEA electronic annotation; ISO sequence orthology

Genes annotated directly (4):
- Ccr1l1 (C-C motif chemokine receptor 1 like 1): enables, IBA; ISO
- Ccr2 (C-C motif chemokine receptor 2): enables, IBA
- Ccr5 (C-C motif chemokine receptor 5): enables, IBA; IEA; ISO
- Ccr1 (C-C motif chemokine receptor 1): enables, IBA; ISO
